D-566MG
Homo sapiens, Harmonizome dataset COSMIC Cell Line Gene CNV Profiles

Set type: cell line
Association: gene-cell line associations by copy number variation of gene across cell lines
Measurement: copy number variation by microarray

High copy number (14):
MROH5 PTP4A3 GPR20 LRATD2 PCAT1 MIR1206 MIR1205 MIR1208 MIR1207 LINC02912 CCAT1 POU5F1B MIR1204 PVT1

Low copy number (7):
- PSG2 (pregnancy specific beta-1-glycoprotein 2)
- UGT2B28 (UDP glucuronosyltransferase family 2 member B28)
- PSG9 (pregnancy specific beta-1-glycoprotein 9)
- PSG5 (pregnancy specific beta-1-glycoprotein 5)
- PSG6 (pregnancy specific beta-1-glycoprotein 6)
- PSG4 (pregnancy specific beta-1-glycoprotein 4)
- LOC284344 (uncharacterized LOC284344)
